microRNA set: double-stranded DNA binding (GO:0003690)
Species: Mus musculus
Database: miEAA, GO Annotations indirect mature

microRNAs (241):
mmu-let-7c-5p, mmu-miR-101a-3p, mmu-miR-105, mmu-miR-10a-3p, mmu-miR-10a-5p, mmu-miR-10b-5p, mmu-miR-1191a, mmu-miR-1192, mmu-miR-1195, mmu-miR-1197-3p, mmu-miR-1199-5p, mmu-miR-122-5p, mmu-miR-124-3p, mmu-miR-125a-5p, mmu-miR-125b-5p, mmu-miR-1264-3p, mmu-miR-126a-5p, mmu-miR-129-1-3p, mmu-miR-129-2-3p, mmu-miR-129-5p, mmu-miR-133a-3p, mmu-miR-134-5p, mmu-miR-135a-2-3p, mmu-miR-135a-5p, mmu-miR-136-5p,
mmu-miR-138-5p, mmu-miR-139-5p, mmu-miR-140-3p, mmu-miR-140-5p, mmu-miR-141-3p, mmu-miR-142a-3p, mmu-miR-143-3p, mmu-miR-145a-5p, mmu-miR-146a-5p, mmu-miR-146b-5p, mmu-miR-149-5p, mmu-miR-150-5p, mmu-miR-155-5p, mmu-miR-15a-5p, mmu-miR-16-5p, mmu-miR-17-5p, mmu-miR-181a-5p, mmu-miR-1839-3p, mmu-miR-1839-5p, mmu-miR-185-5p, mmu-miR-186-5p, mmu-miR-1894-3p, mmu-miR-1896, mmu-miR-1897-5p, mmu-miR-18a-5p,
mmu-miR-18b-5p, mmu-miR-190a-5p, mmu-miR-192-5p, mmu-miR-1929-5p, mmu-miR-1931, mmu-miR-1933-3p, mmu-miR-1936, mmu-miR-1938, mmu-miR-1943-5p, mmu-miR-1948-3p, mmu-miR-1954, mmu-miR-1969, mmu-miR-1983, mmu-miR-19b-3p, mmu-miR-1a-3p, mmu-miR-1b-5p, mmu-miR-200a-3p, mmu-miR-200b-3p, mmu-miR-200c-3p, mmu-miR-203-3p, mmu-miR-204-5p, mmu-miR-205-5p, mmu-miR-206-3p, mmu-miR-20a-5p, mmu-miR-20b-5p,
mmu-miR-211-5p, mmu-miR-212-3p, mmu-miR-212-5p, mmu-miR-2136, mmu-miR-215-5p, mmu-miR-216a-5p, mmu-miR-216b-5p, mmu-miR-219a-5p, mmu-miR-223-3p, mmu-miR-23a-3p, mmu-miR-23b-3p, mmu-miR-23b-5p, mmu-miR-24-3p, mmu-miR-26a-5p, mmu-miR-27a-3p, mmu-miR-27a-5p, mmu-miR-27b-3p, mmu-miR-28b, mmu-miR-28c, mmu-miR-290a-5p, mmu-miR-291a-3p, mmu-miR-291b-3p, mmu-miR-292a-5p, mmu-miR-294-3p, mmu-miR-294-5p,
mmu-miR-295-3p, mmu-miR-295-5p, mmu-miR-297a-5p, mmu-miR-297b-3p, mmu-miR-298-5p, mmu-miR-301b-3p, mmu-miR-302a-3p, mmu-miR-302b-3p, mmu-miR-302d-3p, mmu-miR-3057-5p, mmu-miR-3058-5p, mmu-miR-3061-3p, mmu-miR-3062-5p, mmu-miR-3064-5p, mmu-miR-3065-5p, mmu-miR-3074-1-3p, mmu-miR-3074-5p, mmu-miR-3082-3p, mmu-miR-3082-5p, mmu-miR-3085-3p, mmu-miR-3087-3p, mmu-miR-3089-5p, mmu-miR-3090-3p, mmu-miR-3097-3p, mmu-miR-30b-5p,
mmu-miR-30e-5p, mmu-miR-3102-3p, mmu-miR-3105-3p, mmu-miR-3110-5p, mmu-miR-320-3p, mmu-miR-324-3p, mmu-miR-328-3p, mmu-miR-329-3p, mmu-miR-331-3p, mmu-miR-335-3p, mmu-miR-335-5p, mmu-miR-339-5p, mmu-miR-340-5p, mmu-miR-344-3p, mmu-miR-344b-3p, mmu-miR-344c-3p, mmu-miR-344d-3p, mmu-miR-344e-3p, mmu-miR-3470b, mmu-miR-3473a, mmu-miR-34b-5p, mmu-miR-351-5p, mmu-miR-3572-3p, mmu-miR-361-5p, mmu-miR-362-3p,
mmu-miR-362-5p, mmu-miR-369-3p, mmu-miR-369-5p, mmu-miR-374b-5p, mmu-miR-374c-5p, mmu-miR-378a-3p, mmu-miR-380-3p, mmu-miR-3969, mmu-miR-410-3p, mmu-miR-412-3p, mmu-miR-421-3p, mmu-miR-425-5p, mmu-miR-429-3p, mmu-miR-449a-5p, mmu-miR-451a, mmu-miR-452-3p, mmu-miR-452-5p, mmu-miR-465a-5p, mmu-miR-465b-5p, mmu-miR-465c-5p, mmu-miR-466a-3p, mmu-miR-466b-3p, mmu-miR-466c-3p, mmu-miR-466d-3p, mmu-miR-466d-5p,
mmu-miR-466e-3p, mmu-miR-466f-3p, mmu-miR-466i-3p, mmu-miR-466i-5p, mmu-miR-466k, mmu-miR-466l-3p, mmu-miR-466l-5p, mmu-miR-466m-3p, mmu-miR-466n-3p, mmu-miR-466n-5p, mmu-miR-466o-3p, mmu-miR-466p-3p, mmu-miR-466q, mmu-miR-467f, mmu-miR-467g, mmu-miR-486a-5p, mmu-miR-486b-5p, mmu-miR-495-3p, mmu-miR-497b, mmu-miR-501-5p, mmu-miR-5101, mmu-miR-511-3p, mmu-miR-5110, mmu-miR-5113, mmu-miR-5119,
mmu-miR-5125, mmu-miR-5127, mmu-miR-5130, mmu-miR-5135, mmu-miR-541-5p, mmu-miR-544-3p, mmu-miR-546, mmu-miR-547-3p, mmu-miR-590-3p, mmu-miR-615-3p, mmu-miR-654-5p, mmu-miR-665-3p, mmu-miR-669b-5p, mmu-miR-669c-3p, mmu-miR-669d-5p, mmu-miR-669f-3p, mmu-miR-669m-3p, mmu-miR-684, mmu-miR-694, mmu-miR-703, mmu-miR-704, mmu-miR-706, mmu-miR-709, mmu-miR-712-5p, mmu-miR-717,
mmu-miR-741-3p, mmu-miR-743a-3p, mmu-miR-743b-3p, mmu-miR-743b-5p, mmu-miR-7578, mmu-miR-758-3p, mmu-miR-759, mmu-miR-764-3p, mmu-miR-7a-5p, mmu-miR-7b-5p, mmu-miR-804, mmu-miR-875-5p, mmu-miR-876-5p, mmu-miR-882, mmu-miR-9-5p, mmu-miR-92a-3p
